Organism: Escherichia coli K-12
Source: Gene Ontology annotations
Aspect: biological process
Evidence codes: IMP mutant phenotype

Genes annotated directly (1):
- hfq (RNA-binding protein Hfq): acts upstream of or within, IMP PMID:8654929

GO term: positive regulation of translation, ncRNA-mediated
Any process, mediated by small non-coding RNAs, that activates or increases the rate that mRNAs are effectively translated into protein.
Identifier: GO:0045975
Synonyms: up regulation of mRNA translation, ncRNA-mediated; up-regulation of mRNA translation, ncRNA-mediated; upregulation of mRNA translation, ncRNA-mediated
Parent terms: is a positive regulation of translation; is a regulation of translation, ncRNA-mediated
